# ABT-751

Organism: Homo sapiens
Source: DGIdb

Targets (17):
- TUBB3 (tubulin beta 3 class III): inhibitor; ChEMBL, DTC
- TUBA1B (tubulin alpha 1b): DTC
- TUBA1A (tubulin alpha 1a): DTC
- TUBA4A (tubulin alpha 4a): DTC
- TUBB8B (tubulin beta 8B): inhibitor; ChEMBL
- TUBA3D (tubulin alpha 3d): DTC
- TUBA3E (tubulin alpha 3e): DTC
- TUBB1 (tubulin beta 1 class VI): inhibitor; ChEMBL, DTC
- TUBB2A (tubulin beta 2A class IIa): inhibitor; ChEMBL, DTC
- TUBA3C (tubulin alpha 3c): DTC
- TUBB (tubulin beta class I): inhibitor; ChEMBL, DTC, TTD
- TUBA1C (tubulin alpha 1c): DTC
- TUBB6 (tubulin beta 6 class V): inhibitor; ChEMBL, DTC
- TUBB2B (tubulin beta 2B class IIb): inhibitor; ChEMBL, DTC
- TUBB4A (tubulin beta 4A class IVa): inhibitor; ChEMBL, DTC
- TUBB4B (tubulin beta 4B class IVb): inhibitor; ChEMBL, DTC
- TUBB8 (tubulin beta 8 class VIII): inhibitor; ChEMBL, DTC
